# BL6370 (KAT2B)

Organism: Homo sapiens
Source: Harmonizome dataset NURSA Protein Complexes
Set type: protein complex
Association: protein-protein complex associations by identification of protein in complex recovered using IP-MS
Measurement: protein complex by immuno-precipitation followed by mass spectrometry

Genes (86):
- XRCC6 (X-ray repair cross complementing 6)
- SUPT7L (SPT7 like, STAGA complex subunit gamma)
- NUMA1 (nuclear mitotic apparatus protein 1)
- ASS1 (argininosuccinate synthase 1)
- HSPB1 (heat shock protein family B (small) member 1)
- DDX21 (DExD-box helicase 21)
- ZYX (zyxin)
- VIM (vimentin)
- CCT3 (chaperonin containing TCP1 subunit 3)
- NAT10 (N-acetyltransferase 10)
- HSP90AB1 (heat shock protein 90 alpha family class B member 1)
- DDX17 (DEAD-box helicase 17)
- GEN1 (GEN1 structure-specific endonuclease)
- TENM4 (teneurin transmembrane protein 4)
- RFC4 (replication factor C subunit 4)
- RUVBL1 (RuvB like AAA ATPase 1)
- MKI67 (marker of proliferation Ki-67)
- GTF3C1 (general transcription factor IIIC subunit 1)
- SUPT20H (SPT20 homolog, SAGA complex component)
- TRIM39 (tripartite motif containing 39)
- HSPA2 (heat shock protein family A (Hsp70) member 2)
- UBQLN4 (ubiquilin 4)
- TSN (translin)
- TAF6L (TATA-box binding protein associated factor 6 like)
- TUBA3E (tubulin alpha 3e)
- RBMX (RNA binding motif protein X-linked)
- TADA1 (transcriptional adaptor 1)
- DDX20 (DEAD-box helicase 20)
- RPS8 (ribosomal protein S8)
- EXOSC4 (exosome component 4)
- ACTG2 (actin gamma 2, smooth muscle)
- RAD51 (RAD51 recombinase)
- HSPA1L (heat shock protein family A (Hsp70) member 1 like)
- KAT14 (lysine acetyltransferase 14)
- TOP1MT (DNA topoisomerase I mitochondrial)
- DDX3Y (DEAD-box helicase 3 Y-linked)
- YEATS2 (YEATS domain containing 2)
- TRRAP (transformation/transcription domain associated protein)
- HNRNPU (heterogeneous nuclear ribonucleoprotein U)
- ANXA1 (annexin A1)
- HIRA (histone cell cycle regulator)
- MBIP (MAP3K12 binding inhibitory protein 1)
- FLNA (filamin A)
- KNL1 (kinetochore scaffold 1)
- TAF5L (TATA-box binding protein associated factor 5 like)
- HSPA1B (heat shock protein family A (Hsp70) member 1B)
- F8A2 (coagulation factor VIII associated 2)
- RBM12B (RNA binding motif protein 12B)
- NPM1 (nucleophosmin 1)
- PCBP2 (poly(rC) binding protein 2)
- RPL19 (ribosomal protein L19)
- TAF10 (TATA-box binding protein associated factor 10)
- HSPA5 (heat shock protein family A (Hsp70) member 5)
- HSPA8 (heat shock protein family A (Hsp70) member 8)
- GTF2I (general transcription factor IIi)
- EXOSC2 (exosome component 2)
- ATXN7L3 (ataxin 7 like 3)
- TAF9B (TATA-box binding protein associated factor 9b)
- ACTG1 (actin gamma 1)
- KAT2A (lysine acetyltransferase 2A)
- SGF29 (SAGA complex associated factor 29)
- ATXN7 (ataxin 7)
- GAPDH (glyceraldehyde-3-phosphate dehydrogenase)
- SLX9 (SLX9 ribosome biogenesis factor)
- QKI (QKI, KH domain containing RNA binding)
- WDR5 (WD repeat domain 5)
- HSPA6 (heat shock protein family A (Hsp70) member 6)
- ZZZ3 (zinc finger ZZ-type containing 3)
- CHRNA7 (cholinergic receptor nicotinic alpha 7 subunit)
- ADGRV1 (adhesion G protein-coupled receptor V1)
- C4orf17 (chromosome 4 open reading frame 17)
- TOP2A (DNA topoisomerase II alpha)
- DCD (dermcidin)
- TOP2B (DNA topoisomerase II beta)
- GTF3C2 (general transcription factor IIIC subunit 2)
- HMGB1P10 (high mobility group box 1 pseudogene 10)
- EIF3C (eukaryotic translation initiation factor 3 subunit C)
- RPRD2 (regulation of nuclear pre-mRNA domain containing 2)
- SUPT3H (SPT3 homolog, SAGA and STAGA complex component)
- LMNA (lamin A/C)
- SNAP23 (synaptosome associated protein 23)
- RPL8 (ribosomal protein L8)
- TADA3 (transcriptional adaptor 3)
- TAF9 (TATA-box binding protein associated factor 9)
- KAT2B (lysine acetyltransferase 2B)
- SF3B3 (splicing factor 3b subunit 3)
